GO term: formylglycine-generating oxidase activity
Species: Xenopus tropicalis
Database: Gene Ontology annotations
Description: Catalysis of the reaction: A [sulfatase]-L-cysteine + O2 + 2 a thiol = a [sulfatase]-3-oxo-L-alanine + hydrogen sulfide + a disulfide + H2O.
Identifier: GO:0120147
Parent terms: is a oxidoreductase activity, acting on a sulfur group of donors, oxygen as acceptor
Aspect: molecular function
Evidence codes: IBA biological aspect of ancestor; IEA electronic annotation

Genes annotated directly (1):
- sumf1 (sulfatase modifying factor 1): enables, IEA; IBA
